Coffin-Siris syndrome 11
Saccharomyces cerevisiae S288C, Alliance of Genome Resources disease annotations

A Coffin-Siris syndrome characterized by global developmental delay and impaired intellectual development associated with hypotonia, feeding difficulties, and variable dysmorphic features that has material basis in heterozygous mutation in the SMARCD1 gene on chromosome 12q13.12.

Identifier: DOID:0112372
Synonyms: CSS11
Parent terms: is a Coffin-Siris syndrome
Evidence codes: IEA electronic annotation

Associated genes (2):
- RSC6 (Rsc6p): implicated via orthology, IEA based on SMARCD1 (Hsa)
- SNF12 (Snf12p): implicated via orthology, IEA based on SMARCD1 (Hsa)
